Organism: Schizosaccharomyces pombe
Source: PomBase single-locus phenotype annotations

Genes whose perturbation gives this phenotype (11):
- bgs1 (primary septum and spore wall linear 1,3-beta-glucan synthase catalytic subunit Bgs1): cps1-191 (unknown, Not assayed or wild type, cell growth assay) PMID:27974503
- mkh1 (MEK kinase (MEKK) Mkh1): mkh1delta (deletion, cell growth assay) PMID:18793338; mkh1delta (deletion, cell growth assay) PMID:19037094
- pck2 (protein kinase C Pck2): pck2delta (deletion, cell growth assay) PMID:19037094
- pmk1 (MAP kinase Pmk1): pmk1delta (deletion, cell growth assay) PMID:19037094; pmk1delta (deletion, cell growth assay) PMID:34198697
- pek1 (MAP kinase kinase Pek1): pek1delta (deletion, cell growth assay) PMID:19037094
- rgf1 (RhoGEF family guanine nucleotide exchange factor Rgf1): rgf1delta (deletion, cell growth assay) PMID:19037094; rgf1delta (deletion, cell growth assay) PMID:16421249; rgf1delta (deletion, cell growth assay) PMID:24478458; 3 more
- rho2 (Rho family GTPase Rho2): rho2delta (deletion, cell growth assay) PMID:18793338; rho2delta (deletion, cell growth assay) PMID:19037094
- rsv1 (DNA-binding transcription repressor Rsv1): rsv1delta (deletion, cell growth assay) PMID:28342076
- apl3 (AP-2 adaptor complex subunit Alp3): apl3delta (deletion, cell growth assay) PMID:26749213
- cfr1 (CHS5-like protein Cfr1): cfr1delta (deletion, cell growth assay) PMID:27974503
- apm1 (AP-1 complex subunit mu): apm1delta (deletion, cell growth assay) PMID:27974503

Phenotype: sensitive to caspofungin
A phenotype observed in the vegetative growth phase of the life cycle in which cells show increased sensitivity to caspofungin. Cells stop growing (and may die) at a concentration of caspofungin that allows wild type cells to grow.
Identifier: FYPO:0000079
Synonyms: hypersensitive to caspofungin; sensitive to caspofungin during vegetative growth
Parent terms: is a increased sensitivity to chemical during vegetative growth
